Organism: Homo sapiens
Source: Enrichr library Descartes Cell Types and Tissue 2021
Set type: marker genes of a cell type
Resource: https://descartes.brotmanbaty.org/bbi/human-gene-expression-during-development/

Genes (39):
- ACTA2 (actin alpha 2, smooth muscle)
- ACTG2 (actin gamma 2, smooth muscle)
- ANKRD20A11P (ankyrin repeat domain 20 family member A11, pseudogene)
- AOC3 (amine oxidase copper containing 3)
- AOC4P (amine oxidase copper containing 4, pseudogene)
- AVPR1A (arginine vasopressin receptor 1A)
- BMP5 (bone morphogenetic protein 5)
- CARMN (cardiac mesoderm enhancer-associated non-coding RNA)
- CASQ2 (calsequestrin 2)
- CBLN1 (cerebellin 1 precursor)
- CCDC3 (coiled-coil domain containing 3)
- CIDEA (cell death inducing DFFA like effector a)
- COXFA4L2 (cytochrome c oxidase hypoxia associated subunit FA4L2)
- CSPG4 (chondroitin sulfate proteoglycan 4)
- DCLK3 (doublecortin like kinase 3)
- FAM162B (family with sequence similarity 162 member B)
- FOXF2 (forkhead box F2)
- GJC1 (gap junction protein gamma 1)
- GPR20 (G protein-coupled receptor 20)
- HIGD1B (HIG1 hypoxia inducible domain family member 1B)
- LINC00702 (long independently transcribed non-coding RNA 702)
- LINC00989 (long independently transcribed non-coding RNA 989)
- MIR145 (microRNA 145)
- MUSTN1 (musculoskeletal, embryonic nuclear protein 1)
- MYH11 (myosin heavy chain 11)
- NPTX1 (neuronal pentraxin 1)
- NTF3 (neurotrophin 3)
- OR51E1 (olfactory receptor family 51 subfamily E member 1)
- OR51E2 (olfactory receptor family 51 subfamily E member 2)
- PLN (phospholamban)
- RGS5 (regulator of G protein signaling 5)
- SEPTIN4 (septin 4)
- SFN (stratifin)
- SGCA (sarcoglycan alpha)
- SLC6A1 (solute carrier family 6 member 1)
- SNORA78 (small nucleolar RNA, H/ACA box 78)
- THBS4 (thrombospondin 4)
- TLX1 (T cell leukemia homeobox 1)
- ZFHX3 (zinc finger homeobox 3)

Set: Smooth muscle cells in Pancreas
